# histone H3K9 deacetylase activity, NAD-dependent

Organism: Candidozyma auris
Source: Gene Ontology annotations
Aspect: molecular function
Evidence codes: IEA electronic annotation

Catalysis of the reaction: histone H3 N6-acetyl-L-lysine (position 9) + NAD+ + H2O = histone H3 L-lysine (position 9) + 2''-O-acetyl-ADP-D-ribose + nicotinamide. This reaction transfers an acetyl group attached to a lysine residue in H3K9 to NAD, producing nicotinamide.

Genes annotated directly (1):
- B9J08_002917: enables, IEA

Identifier: GO:0046969
Synonyms: NAD-dependent H3-K9 histone deacetylase activity; NAD-dependent histone deacetylase activity (H3-K9 specific); NAD-dependent histone H3K9 deacetylase activity
Parent terms: is a histone deacetylase activity, NAD-dependent; is a histone H3K deacetylase activity
